snRNA metabolic process
Bos taurus, Gene Ontology annotations

The chemical reactions and pathways involving snRNA, small nuclear RNA, any of various low-molecular-mass RNA molecules found in the eukaryotic nucleus as components of the small nuclear ribonucleoprotein.

Identifier: GO:0016073
Synonyms: snRNA metabolism
Parent terms: is a RNA metabolic process
Child terms with annotated genes: snRNA transcription (13); snRNA catabolic process (1); snRNA processing (28)
Aspect: biological process
Evidence codes: IEA electronic annotation

Genes annotated directly (1):
- MEPCE (methylphosphate capping enzyme): involved in, IEA

Further genes annotated to more specific terms (41):
ELL, ELL2, ELL3, EXOSC2, EXOSC3, EXOSC4, EXOSC5, EXOSC8, EXOSC9, FTO, G3X796, ICE1, ICE2, INTS1, INTS10, INTS11, INTS12, INTS13, INTS14, INTS2, INTS3, INTS4, INTS6, INTS6L, INTS7,
INTS8, INTS9, LARP7, METTL16, NHP2, RPAP2, SNAPC2, SNAPC3, SNAPC4, SNAPC5, TOE1, TUT1, USB1, USPL1, ZC3H8, ZCCHC7
